Organism: Mus musculus
Source: Alliance of Genome Resources curated wild-type expression (part 1 of 2)
Aspect: anatomical structure

Genes expressed here (845):
- Luzp2: (TS23, RNA in situ) PMID:21267068
- Whrn: (TS20, RNA in situ) PMID:16434480
- Paics: (TS23, RNA in situ) PMID:21267068
- Fgfrl1: (TS23, RNA in situ) PMID:21267068
- Gabrd: (TS23, RNA in situ) PMID:21267068
- Rdh5: (TS23, RNA in situ) PMID:21267068
- Urod: (TS23, RNA in situ) PMID:21267068
- Fbxo48: (TS23, RNA in situ) PMID:21267068
- Haus3: (TS23, RNA in situ) PMID:21267068
- Adcyap1r1: (TS23, RNA in situ) PMID:21267068
- Mrpl54: (TS23, RNA in situ) PMID:21267068
- Zfp219: (TS23, RNA in situ) PMID:21267068
- Aebp2: (TS23, RNA in situ) PMID:21267068
- Cfap69: (TS23, RNA in situ) PMID:21267068
- Nhlh1: (TS23, RNA in situ) PMID:21267068
- Plod1: (TS23, RNA in situ) PMID:21267068
- Tars1: (TS23, RNA in situ) PMID:21267068
- Smad5: (TS23, RNA in situ) PMID:21267068
- Rnf13: (TS23, RNA in situ) PMID:21267068
- Slc1a5: (TS23, RNA in situ) PMID:21267068
- Inip: (TS23, RNA in situ) PMID:21267068
- Hes1: (TS23, RNA in situ) PMID:21267068
- Tipin: (TS23, RNA in situ) PMID:21267068
- Atp1b2: (TS23, RNA in situ) PMID:21267068
- Fzd5: (TS19, RNA in situ) PMID:18364260
- Erg: (TS23, RNA in situ) PMID:21267068
- Stx3: (TS23, RNA in situ) PMID:21267068
- Bbx: (TS23, RNA in situ) PMID:21267068
- Slc6a9: (TS23, RNA in situ) PMID:21267068
- Numa1: (TS23, RNA in situ) PMID:21267068
- Grpel1: (TS23, RNA in situ) PMID:21267068
- Slc4a4: (TS23, RNA in situ) PMID:21267068
- Birc2 (baculoviral IAP repeat-containing 2): (TS23, RNA in situ) PMID:21267068
- Itgav: (TS23, RNA in situ) PMID:21267068
- Cdon: (TS21, RNA in situ) PMID:10974670
- Rars2: (TS23, RNA in situ) PMID:21267068
- Tmem70: (TS23, RNA in situ) PMID:21267068
- Kifc1 (kinesin family member C1): (TS23, RNA in situ) PMID:21267068
- Slc9d1: (TS23, RNA in situ) PMID:21267068
- Diaph3: (TS23, RNA in situ) PMID:21267068
- Nrm (nurim (nuclear envelope membrane protein)): (TS23, RNA in situ) PMID:21267068
- Boc: (TS23, RNA in situ) PMID:21267068
- Neurog1: (TS23, RNA in situ) PMID:21267068
- Ntrk2: (TS20, RNA in situ) PMID:18760367
- Flrt3: (TS23, RNA in situ) PMID:21267068
- Zic3: (TS23, RNA in situ) PMID:21267068
- Emc8: (TS23, RNA in situ) PMID:21267068
- Pif1: (TS23, RNA in situ) PMID:21267068
- Eed: (TS23, RNA in situ) PMID:21267068
- Tcf3: (TS20, RNA in situ) PMID:28958789; (TS22, RNA in situ) PMID:28958789; 1 more
- Wnt4: (TS19, RNA in situ) PMID:18364260
- Gli2: (TS23, RNA in situ) PMID:21267068
- Cdca7l: (TS23, RNA in situ) PMID:21267068
- Trip13: (TS23, RNA in situ) PMID:21267068
- Cyp2j9: (TS23, RNA in situ) PMID:21267068
- Mtbp: (TS23, RNA in situ) PMID:21267068
- Igdcc3: (TS19, RNA in situ) PMID:9507132
- Racgap1 (Rac GTPase-activating protein 1): (TS23, RNA in situ) PMID:21267068
- Kif21a: (TS23, RNA in situ) PMID:21267068; (TS17, immunohistochemistry) PMID:22465342
- Tpp1: (TS23, RNA in situ) PMID:21267068
- Slc35g2: (TS23, RNA in situ) PMID:21267068
- Acadl: (TS23, RNA in situ) PMID:21267068
- Ptgfrn: (TS23, RNA in situ) PMID:21267068
- Timp3 (tissue inhibitor of metalloproteinase 3): (TS23, RNA in situ) PMID:21267068
- Lgi3: (TS23, RNA in situ) PMID:21267068
- Mib1: (TS23, RNA in situ) PMID:21267068
- Brip1: (TS23, RNA in situ) PMID:21267068
- Rgs16 (regulator of G-protein signaling 16): (TS23, RNA in situ) PMID:21267068
- Cd9: (TS23, RNA in situ) PMID:21267068
- Adgrv1: (TS23, RNA in situ) PMID:21267068
- Iqsec1: (TS23, RNA in situ) PMID:21267068
- Dvl1: (TS25, RNA in situ) PMID:16487141
- Mybl1: (TS23, RNA in situ) PMID:21267068
- Cybrd1: (TS23, RNA in situ) PMID:21267068
- Mesd: (TS23, RNA in situ) PMID:21267068
- Sox8: (TS23, RNA in situ) PMID:21267068
- Pclaf: (TS19, RNA in situ) PMID:16815099
- Pamr1: (TS23, RNA in situ) PMID:21267068
- Pbxip1: (TS23, RNA in situ) PMID:21267068
- Phactr2: (TS23, RNA in situ) PMID:21267068
- Hs3st1: (TS23, RNA in situ) PMID:21267068
- Pimreg: (TS23, RNA in situ) PMID:21267068
- Fzd6 (frizzled class receptor 6): (TS20, RNA in situ) PMID:17582687; (TS19, RNA in situ) PMID:18364260; 1 more
- Rad51ap1: (TS23, RNA in situ) PMID:21267068
- Itgb8: (TS23, RNA in situ) PMID:21267068
- Txnl4a: (TS23, RNA in situ) PMID:21267068
- Prickle2: (TS25, RNA in situ) PMID:16487141
- Slc39a12: (TS23, RNA in situ) PMID:21267068
- Zfp423: (TS22, knock-in reporter) PMID:17524391
- Lrp2: (TS23, RNA in situ) PMID:21267068
- Bptf: (TS23, RNA in situ) PMID:21267068
- Fzd9 (frizzled class receptor 9): (TS23, RNA in situ) PMID:21267068; (TS19, RNA in situ) PMID:16510140; 1 more
- Nwd1: (TS23, RNA in situ) PMID:21267068
- Extl3: (TS22, RNA in situ) PMID:15246697
- Notch2: (TS23, RNA in situ) PMID:21267068
- Abtb2: (TS23, RNA in situ) PMID:21267068
- G6pc3: (TS23, RNA in situ) PMID:21267068
- Ndufab1: (TS23, RNA in situ) PMID:21267068
- Ntn4: (TS23, RNA in situ) PMID:21267068
- Rnf180: (TS23, RNA in situ) PMID:21267068
- Gem: (TS22, RNA in situ) PMID:23106268
- Kank1: (TS23, RNA in situ) PMID:21267068
- Bccip: (TS23, RNA in situ) PMID:21267068
- Cep57: (TS23, RNA in situ) PMID:21267068
- Uchl5: (TS23, RNA in situ) PMID:21267068
- Enkd1: (TS23, RNA in situ) PMID:21267068
- Slc16a14: (TS23, RNA in situ) PMID:21267068
- Mtmr10: (TS23, RNA in situ) PMID:21267068
- Ect2: (TS23, RNA in situ) PMID:21267068
- Pea15a: (TS23, RNA in situ) PMID:21267068
- Pxdn: (TS17, RNA in situ) PMID:18848646
- Wnt5a: (TS19, immunohistochemistry) PMID:23324743; (TS19, RNA in situ) PMID:18364260
- Wnt7a: (TS20, RNA in situ) PMID:10607827
- Lama1: (TS20, RNA in situ) PMID:8359228
- Kcnj10: (TS23, RNA in situ) PMID:21267068
- Dnaaf2: (TS23, RNA in situ) PMID:21267068
- Hmgb2: (TS23, RNA in situ) PMID:21267068
- Sox1: (TS17, immunohistochemistry) PMID:9550729; (TS23, RNA in situ) PMID:21267068; 1 more
- Wnt7b (WNT family member 7B): (TS23, RNA in situ) PMID:21267068
- Hsf2: (TS20, RNA in situ) PMID:9122205
- Gdf10: (TS23, RNA in situ) PMID:21267068
- Lamb3: (TS23, RNA in situ) PMID:21267068
- Mest: (TS20, RNA in situ) PMID:28958789; (TS19, RNA in situ) PMID:28958789; 1 more
- Hes5 (hes family bHLH transcription factor 5): (TS22, RNA in situ) PMID:28958789; (TS20, RNA in situ) PMID:28958789; 2 more
- Cdkn2c: (TS23, RNA in situ) PMID:21267068
- Aurka: (TS23, RNA in situ) PMID:21267068
- Kctd11: (TS20, RNA in situ) PMID:12186855
- Vangl2: (TS25, RNA in situ) PMID:16487141
- Ttyh2: (TS23, RNA in situ) PMID:21267068
- Gm5648: (TS23, RNA in situ) PMID:21267068
- Ubr5 (ubiquitin protein ligase E3 component n-recognin 5): (TS23, RNA in situ) PMID:21267068
- Mgarp (mitochondria localized glutamic acid rich protein): (TS23, RNA in situ) PMID:21267068
- Rgma: (TS23, RNA in situ) PMID:21267068; (TS22, RNA in situ) PMID:15053976
- Rfc3: (TS23, RNA in situ) PMID:21267068
- Sfxn5: (TS23, RNA in situ) PMID:21267068
- Aldh6a1: (TS23, RNA in situ) PMID:21267068
- Foxn2: (TS23, RNA in situ) PMID:21267068
- Cdca4: (TS22, RNA in situ) PMID:16546331; (TS21, RNA in situ) PMID:16546331; 3 more
- Igsf8: (TS23, RNA in situ) PMID:21267068
- Abca1 (ATP-binding cassette, sub-family A member 1): (TS23, RNA in situ) PMID:21267068
- Plxnb2: (TS23, RNA in situ) PMID:21267068
- Vangl1: (TS25, RNA in situ) PMID:16487141
- Adhfe1: (TS23, RNA in situ) PMID:21267068
- Rrm2: (TS23, RNA in situ) PMID:21267068
- Il17rd: (TS23, RNA in situ) PMID:21267068
- Shc3: (TS23, RNA in situ) PMID:21267068
- Tctn2: (TS23, RNA in situ) PMID:21267068
- Fam180a (family with sequence similarity 180, member A): (TS23, RNA in situ) PMID:21267068
- Gadd45g: (TS23, RNA in situ) PMID:21267068
- Ttc12: (TS23, RNA in situ) PMID:21267068
- Ptpn12: (TS20, RNA in situ) PMID:17070019
- 2510009E07Rik: (TS23, RNA in situ) PMID:21267068
- Psmg1: (TS23, RNA in situ) PMID:21267068
- Id2: (TS22, RNA in situ) PMID:7637581
- Tfdp2: (TS23, RNA in situ) PMID:21267068
- Mfge8: (TS23, RNA in situ) PMID:21267068
- Scrn1: (TS23, RNA in situ) PMID:21267068
- Mpdz: (TS23, RNA in situ) PMID:21267068
- Lmcd1: (TS23, RNA in situ) PMID:21267068
- Rpp30: (TS23, RNA in situ) PMID:21267068
- Zfp664: (TS23, RNA in situ) PMID:21267068
- Lss (lanosterol synthase): (TS23, RNA in situ) PMID:21267068
- Cpap: (TS23, RNA in situ) PMID:21267068
- Gpam: (TS23, RNA in situ) PMID:21267068
- Dtl: (TS23, RNA in situ) PMID:21267068
- Foxa2: (TS20, immunohistochemistry) PMID:20175877; (TS20, immunohistochemistry) PMID:24496614; 1 more
- Sdk2: (TS23, RNA in situ) PMID:21267068
- Daam2: (TS23, RNA in situ) PMID:21267068
- Gjc1 (gap junction protein, gamma 1): (TS23, RNA in situ) PMID:21267068
- Mid1: (TS23, RNA in situ) PMID:21267068
- Ift80: (TS23, RNA in situ) PMID:21267068
- Efnb3: (TS23, RNA in situ) PMID:21267068
- Slc16a1: (TS23, RNA in situ) PMID:21267068
- Myb: (TS23, RNA in situ) PMID:21267068
- Cdc45: (TS23, RNA in situ) PMID:21267068
- Anln: (TS23, RNA in situ) PMID:21267068
- Abat: (TS23, RNA in situ) PMID:21267068
- Cnpy1 (canopy FGF signaling regulator 1): (TS23, RNA in situ) PMID:21267068
- Srl: (TS23, RNA in situ) PMID:21267068
- Slc44a5: (TS23, RNA in situ) PMID:21267068
- Stox2: (TS23, RNA in situ) PMID:21267068
- Dazap2: (TS23, RNA in situ) PMID:21267068
- Adgra3: (TS17, RNA in situ) PMID:18848646
- Rgs4 (regulator of G-protein signaling 4): (TS22, RNA in situ) PMID:23106268
- Fastkd5: (TS23, RNA in situ) PMID:21267068
- Noc4l: (TS23, RNA in situ) PMID:21267068
- Slitrk4: (TS23, RNA in situ) PMID:21267068
- Sorl1: (TS23, RNA in situ) PMID:21267068
- Gm2a: (TS23, RNA in situ) PMID:21267068
- Nasp: (TS23, RNA in situ) PMID:21267068
- Kif2c: (TS23, RNA in situ) PMID:21267068
- Ncor2: (TS23, RNA in situ) PMID:21267068
- Kpna1: (TS23, RNA in situ) PMID:21267068
- Dctpp1 (dCTP pyrophosphatase 1): (TS23, RNA in situ) PMID:21267068
- Id1: (TS22, RNA in situ) PMID:8989524; (TS22, RNA in situ) PMID:7637581; 3 more
- Kcnmb4: (TS23, RNA in situ) PMID:21267068
- Pdlim5: (TS23, RNA in situ) PMID:21267068
- Amotl2: (TS23, RNA in situ) PMID:21267068
- Rpa1 (replication protein A1): (TS23, RNA in situ) PMID:21267068
- Dnajc9: (TS23, RNA in situ) PMID:21267068
- Wsb1: (TS22, RNA in situ) PMID:23106268
- H2az2: (TS23, RNA in situ) PMID:21267068
- Mir9-2hg: (TS23, RNA in situ) PMID:21267068
- Tcf7l2: (TS23, RNA in situ) PMID:21267068
- Slc45a3: (TS23, RNA in situ) PMID:21267068
- Tubg2: (TS19, immunohistochemistry) PMID:16798874
- Cdc20: (TS23, RNA in situ) PMID:21267068
- Dync2h1: (TS23, RNA in situ) PMID:21267068
- Fabp7: (TS21, RNA in situ) PMID:8161459; (TS22, immunohistochemistry) PMID:7956838; 2 more
- Slc6a11: (TS23, RNA in situ) PMID:21267068
- Focad: (TS23, RNA in situ) PMID:21267068
- Tnc: (TS23, RNA in situ) PMID:21267068
- Cetn3: (TS23, RNA in situ) PMID:21267068
- Gins4: (TS23, RNA in situ) PMID:21267068
- Nbl1: (TS23, RNA in situ) PMID:21267068
- Appl2: (TS23, RNA in situ) PMID:21267068
- 1810009A15Rik: (TS23, RNA in situ) PMID:21267068
- Foxa1: (TS20, RNA in situ) PMID:8187630
- Nop2: (TS23, RNA in situ) PMID:21267068
- Trak1: (TS23, RNA in situ) PMID:21267068
- Fbxw4: (TS23, RNA in situ) PMID:21267068
- Gsta4 (glutathione S-transferase, alpha 4): (TS23, RNA in situ) PMID:21267068
- Phox2a: (TS17, immunohistochemistry) PMID:9374403
- Tonsl: (TS23, RNA in situ) PMID:21267068
- Hsd17b4: (TS23, RNA in situ) PMID:21267068
- Cdh1 (cadherin 1): (TS20, immunohistochemistry) PMID:1295725
- Ryk: (TS19, RNA in situ) PMID:23517308
- Hsp90aa1: (TS23, RNA in situ) PMID:21267068
- Lrp4: (TS23, RNA in situ) PMID:21267068
- Psma1: (TS23, RNA in situ) PMID:21267068
- Txnrd1: (TS23, RNA in situ) PMID:21267068
- Idi1: (TS23, RNA in situ) PMID:21267068
- Maoa: (TS23, RNA in situ) PMID:21267068
- Spdl1: (TS23, RNA in situ) PMID:21267068
- Cand2: (TS23, RNA in situ) PMID:21267068
- Ncapg: (TS23, RNA in situ) PMID:21267068
- Bcor (BCL6 interacting corepressor): (TS23, RNA in situ) PMID:21267068
- Sall1: (TS23, RNA in situ) PMID:21267068
- Eif2s1: (TS23, RNA in situ) PMID:21267068
- Enpp2: (TS23, RNA in situ) PMID:21267068
- Rasal2: (TS23, RNA in situ) PMID:21267068
- Fzd1: (TS17, RNA in situ) PMID:17582687; (TS20, RNA in situ) PMID:17582687
- Fgf15: (TS23, RNA in situ) PMID:21267068
- Dscc1: (TS23, RNA in situ) PMID:21267068
- Glis3: (TS23, RNA in situ) PMID:21267068
- Ckap2l: (TS23, RNA in situ) PMID:21267068
- Aunip: (TS23, RNA in situ) PMID:21267068
- Lrfn1: (TS17, RNA in situ) PMID:18848646
- Ttyh1: (TS23, RNA in situ) PMID:21267068
- Hsd3b4 (hydroxy-delta-5-steroid dehydrogenase, 3 beta- and steroid delta-isomerase 4): (TS23, RNA in situ) PMID:21267068
- Vat1l: (TS23, RNA in situ) PMID:21267068
- Rilpl1: (TS23, RNA in situ) PMID:21267068
- Epdr1: (TS23, RNA in situ) PMID:21267068
- Pax3: (TS20, RNA in situ) PMID:8787761; (TS23, RNA in situ) PMID:21267068; 1 more
- Lxn: (TS23, RNA in situ) PMID:21267068
- Aldoart2: (TS23, RNA in situ) PMID:21267068
- Lrig2: (TS17, RNA in situ) PMID:18848646
- Sack1d: (TS23, RNA in situ) PMID:21267068
- Lepr: (TS20, RNA in situ) PMID:10854577; (TS22, RNA in situ) PMID:10854577
- Gstm1: (TS23, RNA in situ) PMID:21267068
- Slc7a10: (TS23, RNA in situ) PMID:21267068
- Arsg: (TS23, RNA in situ) PMID:21267068
- Pitrm1: (TS23, RNA in situ) PMID:21267068
- Ankfy1: (TS21, RNA in situ) PMID:28123425
- Litaf: (TS23, RNA in situ) PMID:21267068
- Slc13a1: (TS23, RNA in situ) PMID:21267068
- Gnai2: (TS23, RNA in situ) PMID:21267068
- Lrrc4b: (TS17, RNA in situ) PMID:18848646
- Polr2b: (TS23, RNA in situ) PMID:21267068
- Aldoc: (TS23, RNA in situ) PMID:21267068; (TS22, RNA in situ) PMID:17626619
- Mpped2: (TS23, RNA in situ) PMID:21267068
- Mir9-3hg: (TS23, RNA in situ) PMID:21267068
- Atad5: (TS23, RNA in situ) PMID:21267068
- Rcn1: (TS23, RNA in situ) PMID:21267068
- Helt: (TS17, immunohistochemistry) PMID:15071116; (TS20, RNA in situ) PMID:14764602; 2 more
- Snw1: (TS23, RNA in situ) PMID:21267068
- Etv5: (TS23, RNA in situ) PMID:21267068
- Sema6a: (TS23, RNA in situ) PMID:21267068
- Ptch1 (patched 1): (TS23, RNA in situ) PMID:21267068; (TS20, RNA in situ) PMID:8787761
- Asf1a: (TS23, RNA in situ) PMID:21267068
- Nrarp: (TS23, RNA in situ) PMID:21267068
- Dstn: (TS22, RNA in situ) PMID:23106268
- Stxbp6: (TS23, RNA in situ) PMID:21267068
- Aif1l: (TS23, RNA in situ) PMID:21267068
- Ckb (creatine kinase, brain): (TS23, RNA in situ) PMID:21267068
- Srsf6 (serine and arginine-rich splicing factor 6): (TS23, RNA in situ) PMID:21267068
- Npas3: (TS23, RNA in situ) PMID:21267068
- Ccnd1: (TS23, RNA in situ) PMID:21267068; (TS21, immunohistochemistry) PMID:17123792
- Siae: (TS23, RNA in situ) PMID:21267068
- Slc5a3: (TS23, RNA in situ) PMID:21267068
- Abcd2: (TS23, RNA in situ) PMID:21267068
- Jag1: (TS23, RNA in situ) PMID:21267068; (TS23, RNA in situ) PMID:9108364
- Nuak2: (TS23, RNA in situ) PMID:21267068
- Gli1: (TS20, RNA in situ) PMID:8787761
- Crym: (TS23, RNA in situ) PMID:21267068
- Btf3: (TS23, RNA in situ) PMID:21267068
- Spon1: (TS23, RNA in situ) PMID:21267068
- Gpc1: (TS23, RNA in situ) PMID:21267068
- D16Ertd472e: (TS23, RNA in situ) PMID:21267068
- Mir291b: (TS23, RNA in situ) PMID:21267068
- Tcf12: (TS20, RNA in situ) PMID:28958789; (TS19, RNA in situ) PMID:28958789
- Slc6a5: (TS23, RNA in situ) PMID:21267068
- Hspe1: (TS22, RNA in situ) PMID:23106268
- Drc3: (TS23, RNA in situ) PMID:21267068
- Ivns1abp: (TS23, RNA in situ) PMID:21267068
- Nutf2: (TS23, RNA in situ) PMID:21267068
- Smpd4: (TS23, RNA in situ) PMID:21267068
- Afap1l2: (TS23, RNA in situ) PMID:21267068
- Pcna (proliferating cell nuclear antigen): (TS22, immunohistochemistry) PMID:17604699; (TS19, immunohistochemistry) PMID:21798254; 1 more
- Spice1: (TS23, RNA in situ) PMID:21267068
- Hus1 (HUS1 checkpoint clamp component): (TS23, RNA in situ) PMID:21267068
- Fermt2: (TS23, RNA in situ) PMID:21267068
- Vps37b: (TS23, RNA in situ) PMID:21267068
- Gpc4: (TS23, RNA in situ) PMID:21267068
- Nde1: (TS23, RNA in situ) PMID:21267068
- Prokr1: (TS23, RNA in situ) PMID:21267068
- Sim1: (TS17, RNA in situ) PMID:8812055; (TS20, RNA in situ) PMID:8812055
- Prickle1: (TS25, RNA in situ) PMID:16487141
- Psph: (TS23, RNA in situ) PMID:21267068
- Paqr7: (TS23, RNA in situ) PMID:21267068
- Myt1: (TS21, RNA in situ) PMID:24214099; (TS20, RNA in situ) PMID:24214099
- Nkx2-9: (TS20, RNA in situ) PMID:34884468; (TS20, RNA in situ) PMID:9545546
- Asrgl1: (TS23, RNA in situ) PMID:21267068
- Irx3: (TS23, RNA in situ) PMID:21267068
- Lactb2: (TS23, RNA in situ) PMID:21267068
- Efnb1: (TS21, RNA in situ) PMID:7649373; (TS23, RNA in situ) PMID:21267068
- Hdac8: (TS23, RNA in situ) PMID:21267068
- Myo1b: (TS23, RNA in situ) PMID:21267068
- Dnajb13 (DnaJ heat shock protein family (Hsp40) member B13): (TS23, RNA in situ) PMID:21267068
- Alx3: (TS23, RNA in situ) PMID:21267068
- Eva1c: (TS23, RNA in situ) PMID:21267068
- Shmt1: (TS23, RNA in situ) PMID:21267068
- Paqr6: (TS23, RNA in situ) PMID:21267068
- Ndrg2: (TS23, RNA in situ) PMID:21267068
- Tmem14c: (TS23, RNA in situ) PMID:21267068
- Slc1a3: (TS25, RNA in situ) PMID:8601800; (TS26, RNA in situ) PMID:8601800; 3 more
- Tnfaip8 (tumor necrosis factor, alpha-induced protein 8): (TS23, RNA in situ) PMID:21267068
- Mdc1 (mediator of DNA damage checkpoint 1): (TS23, RNA in situ) PMID:21267068
- Pld2: (TS23, RNA in situ) PMID:21267068
- Mboat1: (TS23, RNA in situ) PMID:21267068
- Ckap5: (TS23, RNA in situ) PMID:21267068
- Cpsf4: (TS23, RNA in situ) PMID:21267068
- Irx1: (TS23, RNA in situ) PMID:21267068
- Mfng (MFNG O-fucosylpeptide 3-beta-N-acetylglucosaminyltransferase): (TS23, RNA in situ) PMID:21267068
- Naaa: (TS23, RNA in situ) PMID:21267068
- Dvl2: (TS25, RNA in situ) PMID:16487141
- Sox2: (TS20, immunohistochemistry) PMID:30146491; (TS20, immunohistochemistry) PMID:23324743; 2 more
- Xpnpep2: (TS23, RNA in situ) PMID:21267068
- Galnt1: (TS23, RNA in situ) PMID:21267068
- Fiz1: (TS23, RNA in situ) PMID:21267068
- Wdhd1: (TS23, RNA in situ) PMID:21267068
- Fgfbp3: (TS23, RNA in situ) PMID:21267068
- Pdlim4: (TS23, RNA in situ) PMID:21267068
- Ctnnb1: (TS21, immunohistochemistry) PMID:17123792
- Nherf1: (TS23, RNA in situ) PMID:21267068
- Ak3: (TS23, RNA in situ) PMID:21267068
- Cdt1: (TS23, RNA in situ) PMID:21267068
- 2810459M11Rik: (TS23, RNA in situ) PMID:21267068
- Chek2: (TS23, RNA in situ) PMID:21267068
- Spc24: (TS23, RNA in situ) PMID:21267068
- Bcan: (TS23, RNA in situ) PMID:21267068
- Grb10: (TS22, RNA in situ) PMID:23106268; (TS23, RNA in situ) PMID:21267068
- Eif2b1: (TS23, RNA in situ) PMID:21267068
- Iqgap2: (TS23, RNA in situ) PMID:21267068
- Casp6: (TS23, RNA in situ) PMID:21267068
- Sp5: (TS23, RNA in situ) PMID:21267068
- Supt16: (TS23, RNA in situ) PMID:21267068
- Fam111a: (TS23, RNA in situ) PMID:21267068
- Ctbs (chitobiase): (TS23, RNA in situ) PMID:21267068
- Zfp637: (TS23, RNA in situ) PMID:21267068
- A2m: (TS23, RNA in situ) PMID:21267068
- Mir291a: (TS23, RNA in situ) PMID:21267068
- Spc25: (TS23, RNA in situ) PMID:21267068
- Chd7: (TS23, RNA in situ) PMID:21267068
- Notch1: (TS23, RNA in situ) PMID:21267068
- Pcdh18: (TS21, RNA in situ) PMID:11716507
- Reep3 (receptor accessory protein 3): (TS23, RNA in situ) PMID:21267068; (TS22, RNA in situ) PMID:21345367
- H1f2: (TS23, RNA in situ) PMID:21267068
- Haus1: (TS23, RNA in situ) PMID:21267068
- Fibcd1: (TS23, RNA in situ) PMID:21267068
- Cercam: (TS23, RNA in situ) PMID:21267068
- Irs2: (TS23, RNA in situ) PMID:21267068
- Pcca: (TS23, RNA in situ) PMID:21267068
- Msmo1 (methylsterol monoxygenase 1): (TS23, RNA in situ) PMID:21267068
- Cd1d2: (TS23, RNA in situ) PMID:21267068
- Zfp451: (TS23, RNA in situ) PMID:21267068
- Ccdc60: (TS23, RNA in situ) PMID:21267068
- Pwwp3a: (TS23, RNA in situ) PMID:21267068
- Gcsh: (TS23, RNA in situ) PMID:21267068
- Mycn: (TS23, RNA in situ) PMID:21267068
- Fam167a: (TS23, RNA in situ) PMID:21267068
- Nedd9: (TS23, RNA in situ) PMID:21267068
- Pafah1b2: (TS22, RNA in situ) PMID:22522921
- Pgpep1 (pyroglutamyl-peptidase I): (TS23, RNA in situ) PMID:21267068
- Hnrnph3: (TS23, RNA in situ) PMID:21267068
- Pik3r1 (phosphoinositide-3-kinase regulatory subunit 1): (TS23, RNA in situ) PMID:21267068
- Drg1: (TS23, RNA in situ) PMID:21267068
- Rassf4: (TS23, RNA in situ) PMID:21267068
- Kntc1: (TS23, RNA in situ) PMID:21267068
- Bub1b: (TS23, RNA in situ) PMID:21267068
- Mt3: (TS23, RNA in situ) PMID:21267068
- Socs4: (TS23, RNA in situ) PMID:21267068
- Slc17a8: (TS23, RNA in situ) PMID:21267068
- Acox1: (TS23, RNA in situ) PMID:21267068
- Mrpl38: (TS23, RNA in situ) PMID:21267068
- Col2a1: (TS23, RNA in situ) PMID:21267068; (TS24, RNA in situ) PMID:8405667; 3 more
- Ccnf: (TS23, RNA in situ) PMID:21267068
- Smc2: (TS23, RNA in situ) PMID:21267068
- Psrc1: (TS23, RNA in situ) PMID:21267068
- Pdxk: (TS23, RNA in situ) PMID:21267068
- Dbx2 (developing brain homeobox 2): (TS23, RNA in situ) PMID:21267068
- Ccnb2 (cyclin B2): (TS23, RNA in situ) PMID:21267068
- Tubb3: (TS20, immunohistochemistry) PMID:15896852
- Mthfd1l: (TS23, RNA in situ) PMID:21267068
- Ticrr: (TS23, RNA in situ) PMID:21267068
- Pafah1b3: (TS22, RNA in situ) PMID:22522921
- Pabpc6: (TS23, RNA in situ) PMID:21267068
- Kif20a: (TS23, RNA in situ) PMID:21267068
- Cdca3 (cell division cycle associated 3): (TS23, RNA in situ) PMID:21267068
- Myorg: (TS23, RNA in situ) PMID:21267068
- Tyms: (TS23, RNA in situ) PMID:21267068
- Tgif1: (TS23, RNA in situ) PMID:21267068
- Efnb2 (ephrin B2): (TS23, RNA in situ) PMID:21267068

Structure: midbrain ventricular layer
Identifier: EMAPA:16979
Parent terms: is a brain ventricular layer; part of midbrain lateral wall
